# mar

Organism: Homo sapiens
Source: Harmonizome dataset GeneRIF Biological Term Annotations
Set type: biological term
Association: gene-biological term associations from literature-supported statements describing functions of genes
Measurement: association by literature curation

Genes (7):
- BANP (BTG3 associated nuclear protein)
- BAX (BCL2 associated X, apoptosis regulator)
- BBC3 (BCL2 binding component 3)
- GAA (alpha glucosidase)
- PSEN1 (presenilin 1)
- SATB1 (SATB homeobox 1)
- TP53 (tumor protein p53)
